Compound: C5A
Organism: Homo sapiens
Source: DGIdb

Targets (9):
- C5AR1 (complement C5a receptor 1): agonist; GuideToPharmacology
- CPB2 (carboxypeptidase B2): NCI
- C5AR2 (complement C5a receptor 2): agonist; GuideToPharmacology
- F8 (coagulation factor VIII): NCI
- BCL2 (BCL2 apoptosis regulator): NCI
- NT5E (5'-nucleotidase ecto): NCI
- PIK3CG (phosphatidylinositol-4,5-bisphosphate 3-kinase catalytic subunit gamma): NCI
- MAPK14 (mitogen-activated protein kinase 14): NCI
- BAX (BCL2 associated X, apoptosis regulator): NCI
